Organism: Homo sapiens
Source: Harmonizome dataset DrugBank Drug Targets
Set type: drug
Association: protein-drug associations by manual literature curation
Measurement: association by literature curation

Genes (11):
SLC15A1, SLC15A2, SLC22A11, SLC22A4, SLC22A5, SLC22A6, SLC22A8, SLCO1B1, SLCO2B1, SLCO3A1, SLCO4A1

Set: Benzylpenicillin
A penicillin in which the substituent at position 6 of the penam ring is a phenylacetamido group. (Chemical Entities of Biological Interest Ontology, CHEBI_18208)
Link: http://www.drugbank.ca/drugs/DB01053
